Organism: Danio rerio
Source: ZFIN single-gene phenotypes, by affected structure or process
Aspect: biological process

Genes whose perturbation gives this phenotype (20):
- grhl2b (grainyhead like transcription factor 2b): (arrested) grhl2b<tsu086Gt/tsu086Gt> (AB) ZDB-PUB-110603-18
- otogl (otogelin-like): (decreased process quality) WT + MO2-otogl ZDB-PUB-121121-14
- slc17a7a (solute carrier family 17 member 7a): (arrested) WT + MO1-slc17a7a ZDB-PUB-080309-24
- prps1b (phosphoribosyl pyrophosphate synthetase 1B): (decreased process quality) sqet4Et + MO1-prps1b (AB) ZDB-PUB-190316-9
- tmem132e (transmembrane protein 132E): (disrupted) TU + MO1-tmem132e ZDB-PUB-141022-7
- trrap (transformation/transcription domain-associated protein): (disrupted) trrap<zf3166/zf3166> ZDB-PUB-190625-8
- atp2b1a (ATPase plasma membrane Ca2+ transporting 1a): (decreased occurrence) sqet4Et + MO2-atp2b1a ZDB-PUB-101122-20
- slc26a2 (solute carrier family 26 member 2): (disrupted) AB + MO1-slc26a2 ZDB-PUB-150917-4
- dcdc2b (doublecortin domain containing 2B): (disrupted) AB + MO3-dcdc2b ZDB-PUB-150121-4
- cldn7b (claudin 7b): (disrupted) cldn7b<ihb255Gt/ihb255Gt> (AB) ZDB-PUB-170824-4
- pi4kb (phosphatidylinositol 4-kinase, catalytic, beta): (disrupted) pi4kb<zf3540/zf3540> ZDB-PUB-201229-18
- ap1b1 (adaptor related protein complex 1 subunit beta 1): (decreased process quality) ap1b1<t20325/t20325> ZDB-PUB-130425-2; (decreased process quality) ap1b1<tm246a/tm246a> ZDB-PUB-130425-2
- tmie (transmembrane inner ear): (arrested) tmie<ru1000/ru1000> (TU) ZDB-PUB-190207-10
- msrb3 (methionine sulfoxide reductase B3): (decreased process quality) AB + MO2-msrb3 ZDB-PUB-151028-7; (decreased process quality) AB + MO1-msrb3 ZDB-PUB-151028-7
- dmxl2 (Dmx like 2): (decreased process quality) dmxl2<t26173/t26173> ZDB-PUB-120813-5; (decreased process quality) dmxl2<t21010/t21010> ZDB-PUB-120813-5; (decreased process quality) dmxl2<t21192/t21192> ZDB-PUB-120813-5
- prps1a (phosphoribosyl pyrophosphate synthetase 1A): (decreased process quality) sqet4Et + MO1-prps1a (AB) ZDB-PUB-190316-9
- cib2 (calcium and integrin binding family member 2): (decreased process quality) WT + MO1-cib2 ZDB-PUB-121010-37
- lrp5 (low density lipoprotein receptor-related protein 5): (disrupted) WT + MO5-lrp5 + MO6-lrp5 ZDB-PUB-170706-7
- grhl1 (grainyhead like transcription factor 1): (disrupted) AB + MO1-grhl1 ZDB-PUB-150422-3
- ripor2 (RHO family interacting cell polarization regulator 2): (decreased process quality) sqet4Et + MO2-ripor2 ZDB-PUB-140625-2; (decreased process quality) sqet4Et + MO1-ripor2 ZDB-PUB-140625-2

Further genes annotated to more specific terms (6):
- get1 (guided entry of tail-anchored proteins factor 1)
- tmc2a (transmembrane channel-like 2a)
- chm (CHM Rab escort protein)
- cdh23 (cadherin related 23)
- ctbp2l (C-terminal binding protein 2, like)
- tmc2b (transmembrane channel-like 2b)

Phenotype: sensory perception of sound
The series of events required for an organism to receive an auditory stimulus, convert it to a molecular signal, and recognize and characterize the signal. Sonic stimuli are detected in the form of vibrations and are processed to form a sound.
Identifier: GO:0007605
Synonyms: hearing; perception of sound
Parent terms: is a sensory perception of mechanical stimulus
Child terms with annotated genes: detection of mechanical stimulus involved in sensory perception of sound (7)
